Gene list: XFE progeroid syndrome
Species: Homo sapiens
Database: Enrichr library Rare Diseases AutoRIF Gene Lists
Set type: genes associated with a disease
Resource: https://amp.pharm.mssm.edu/geneshot/

Genes (9):
- BLM (BLM RecQ like helicase)
- CDKN2A (cyclin dependent kinase inhibitor 2A)
- ERCC1 (ERCC excision repair 1, endonuclease non-catalytic subunit)
- ERCC4 (ERCC excision repair 4, endonuclease catalytic subunit)
- IKBKB (inhibitor of nuclear factor kappa B kinase subunit beta)
- RELA (RELA proto-oncogene, NF-kB subunit)
- SLX4 (SLX4 structure-specific endonuclease subunit)
- WRN (WRN RecQ like helicase)
- XPA (XPA, DNA damage recognition and repair factor)
